Organism: Homo sapiens
Source: Harmonizome dataset Pathway Commons Protein-Protein Interactions
Set type: interacting protein
Association: protein-protein associations from low-throughput or high-throughput protein-protein interaction data
Measurement: association by data aggregation

Genes (24):
- ACTB (actin beta)
- AFF1 (ALF transcription elongation factor 1)
- ANXA2 (annexin A2)
- CAV1 (caveolin 1)
- CLIC4 (CLIC family member 4)
- FN1 (fibronectin 1)
- HLA-B (major histocompatibility complex, class I, B)
- ITGA3 (integrin subunit alpha 3)
- ITGB1 (integrin subunit beta 1)
- KRT1 (keratin 1)
- LAMA1 (laminin subunit alpha 1)
- LGALS1 (galectin 1)
- MCAM (melanoma cell adhesion molecule)
- NDUFA2 (NADH:ubiquinone oxidoreductase subunit A2)
- NEO1 (neogenin 1)
- P4HB (prolyl 4-hydroxylase subunit beta)
- PCDH7 (protocadherin 7)
- PDIA6 (protein disulfide isomerase family A member 6)
- PRNP (prion protein (Kanno blood group))
- RAP1A (RAP1A, member of RAS oncogene family)
- SLC30A5 (solute carrier family 30 member 5)
- SYNJ2BP (synaptojanin 2 binding protein)
- TMEM177 (transmembrane protein 177)
- UBC (ubiquitin C)

Gene list: NT5E
5'-nucleotidase, ecto (CD73). The protein encoded by this gene is a plasma membrane protein that catalyzes the conversion of extracellular nucleotides to membrane-permeable nucleosides. The encoded protein is used as a determinant of lymphocyte differentiation. Defects in this gene can lead to the calcification of joints and arteries. Two transcript variants encoding different isoforms have been found for this gene.[provided by RefSeq, Mar 2011] (NCBI Entrez Gene Database, 4907)
Link: http://www.ncbi.nlm.nih.gov/gene/4907
